# normal tRNA-Asp C48, C49, C60, C61 and C62 methylation

Organism: Schizosaccharomyces pombe
Source: PomBase single-locus phenotype annotations

A cellular process phenotype observed in the vegetative growth phase of the life cycle in which the posttranscriptional addition of methyl groups to the C48, C49, C60, C61 and C62 residues in a tRNA-Asp molecule, is normal (i.e. indistinguishable from wild type).

Genes whose perturbation gives this phenotype (3):
- pmt1 (DNA methyltransferase): pmt1-C81A (amino_acid_mutation, Not assayed or wild type, gel electrophoresis) PMID:23074192
- trm401 (tRNA (cytosine-5-)-methyltransferase): trm401delta (deletion, Substance quantification) PMID:23074192
- trm402 (tRNA (cytosine-5-)-methyltransferase): trm402delta (deletion, Substance quantification) PMID:23074192

Identifier: FYPO:0001764
Synonyms: normal tRNA-Asp C48, C49, C60, C61 and C62 methylation during vegetative growth; normal tRNA-Asp methylation on C48, C49, C60, C61 and C62
Parent terms: is a normal tRNA methylation
